Organism: Xenopus laevis
Source: Alliance of Genome Resources disease annotations
Evidence codes: IEA electronic annotation

Associated genes (41):
- atrx.L (ATRX chromatin remodeler L homeolog): marker via orthology, IEA based on ATRX (Hsa)
- atrx.S (ATRX chromatin remodeler S homeolog): marker via orthology, IEA based on ATRX (Hsa)
- ccng1.L (cyclin G1 L homeolog): implicated via orthology, IEA based on CCNG1 (Hsa)
- ccng1.S (cyclin G1 S homeolog): implicated via orthology, IEA based on CCNG1 (Hsa)
- cdkn1a.L (cyclin-dependent kinase inhibitor 1A L homeolog): marker via orthology, IEA based on CDKN1A (Hsa)
- cdkn1a.S (cyclin-dependent kinase inhibitor 1A S homeolog): marker via orthology, IEA based on CDKN1A (Hsa)
- ctnnb1.L (catenin beta 1 L homeolog): marker via orthology, IEA based on CTNNB1 (Hsa)
- ctnnb1.S (catenin beta 1 S homeolog): marker via orthology, IEA based on CTNNB1 (Hsa)
- egfr.L (epidermal growth factor receptor L homeolog): marker via orthology, IEA based on EGFR (Hsa)
- egfr.S (epidermal growth factor receptor S homeolog): marker via orthology, IEA based on EGFR (Hsa)
- erbb3.L (erb-b2 receptor tyrosine kinase 3 L homeolog): marker via orthology, IEA based on ERBB3 (Hsa)
- erbb3.S (erb-b2 receptor tyrosine kinase 3 S homeolog): marker via orthology, IEA based on ERBB3 (Hsa)
- erbb4.L (erb-b2 receptor tyrosine kinase 4 L homeolog): marker via orthology, IEA based on ERBB4 (Hsa)
- erbb4.S (erb-b2 receptor tyrosine kinase 4 S homeolog): marker via orthology, IEA based on ERBB4 (Hsa)
- fus.L (FUS RNA binding protein L homeolog): marker via orthology, IEA based on FUS (Hsa)
- fus.S (FUS RNA binding protein S homeolog): marker via orthology, IEA based on FUS (Hsa)
- hif1a.L (hypoxia inducible factor 1 subunit alpha L homeolog): marker via orthology, IEA based on HIF1A (Hsa)
- hif1a.S (hypoxia inducible factor 1 subunit alpha S homeolog): marker via orthology, IEA based on HIF1A (Hsa)
- hspb1.L (heat shock protein family B (small) member 1 L homeolog): implicated via orthology, IEA based on HSPB1 (Hsa)
- hspb1.S (heat shock protein family B (small) member 1 S homeolog): implicated via orthology, IEA based on HSPB1 (Hsa)
- kdr.L (kinase insert domain receptor L homeolog): marker via orthology, IEA based on KDR (Hsa)
- kdr.S (kinase insert domain receptor S homeolog): marker via orthology, IEA based on KDR (Hsa)
- kit.L (KIT proto-oncogene receptor tyrosine kinase L homeolog): marker via orthology, IEA based on KIT (Hsa)
- kit.S (KIT proto-oncogene receptor tyrosine kinase S homeolog): marker via orthology, IEA based on KIT (Hsa)
- knl1.S (kinetochore scaffold 1 S homeolog): implicated via orthology, IEA based on KNL1 (Hsa)
- mdm2.L (MDM2 proto-oncogene L homeolog): implicated via orthology, IEA based on MDM2 (Hsa)
- mdm2.S (MDM2 proto-oncogene S homeolog): implicated via orthology, IEA based on MDM2 (Hsa)
- met.L (MET proto-oncogene, receptor tyrosine kinase L homeolog): marker via orthology, IEA based on MET (Hsa)
- met.S (MET proto-oncogene, receptor tyrosine kinase S homeolog): marker via orthology, IEA based on MET (Hsa)
- nos3.L (nitric oxide synthase 3 L homeolog): marker via orthology, IEA based on NOS3 (Hsa)
- pcna.L (proliferating cell nuclear antigen L homeolog): marker via orthology, IEA based on PCNA (Hsa)
- pcna.S (proliferating cell nuclear antigen S homeolog): marker via orthology, IEA based on PCNA (Hsa)
- pdhx.L (pyruvate dehydrogenase complex component X L homeolog): implicated via orthology, IEA based on PDHX (Hsa)
- pdhx.S (pyruvate dehydrogenase complex component X S homeolog): implicated via orthology, IEA based on PDHX (Hsa)
- ptprb.L (protein tyrosine phosphatase, receptor type B L homeolog): implicated via orthology, IEA based on PTPRB (Hsa)
- ptprb.S (protein tyrosine phosphatase, receptor type B S homeolog): implicated via orthology, IEA based on PTPRB (Hsa)
- rb1.S (retinoblastoma 1 S homeolog): marker via orthology, IEA based on RB1 (Hsa)
- srebf2.L (sterol regulatory element binding transcription factor 2 L homeolog): implicated via orthology, IEA based on SREBF2 (Hsa)
- srebf2.S (sterol regulatory element binding transcription factor 2 S homeolog): implicated via orthology, IEA based on SREBF2 (Hsa)
- tp53.L (tumor protein p53 L homeolog): implicated via orthology, IEA based on TP53 (Hsa) | marker via orthology, IEA based on TP53 (Hsa)
- tp53.S (tumor protein p53 S homeolog): implicated via orthology, IEA based on TP53 (Hsa) | marker via orthology, IEA based on TP53 (Hsa)

Further genes annotated to more specific terms (132):
amhr2.L amhr2.S aspscr1.S bax.L bax.S bptf.L bptf.S cbl.L cbl.S ccr2.L ccr2.S cdc42.L cdc42.S cdc5l.L cdc5l.S cga.L cga.S chek2.L col1a1.L col1a1.S col2a1.L col2a1.S creb1.L creb1.S cxcr4.L
cxcr4.S ddit3.L ddit3.S ddr1.L ddr1.S dicer1.L dicer1.S e2f1.L e2f1.S efemp2.L eftud2.L eftud2.S egr1.L egr1.S ercc1.L ewsr1.L ewsr1.S ext1.L ext1.S ezh2.L ezh2.S fgf2.L fgf2.S fgf8.L fgf8.S
fgfr2.L fgfr2.S flt1.L flt1.S foxo1.L foxo1.S gpc3.L gpc3.S hsd17b10.L hsd17b10.S igf2.L igf2.S il6.L il6.S insr.L insr.S kcnn4.L kcnn4.S kdm3a.L kdm3a.S kiss1.S krasl.L krasl.S med12.L mei1.L
mlh1.S mmp2.S msh2.L msh6.L mthfr.L mthfr.S mxi1.L mxi1.S myc.L myc.S nme2.L nme2.S nr4a3.L pax3.L pax3.S pax7.L pax7.S pdgfb.L pdgfb.S pdgfra.L pdgfra.S pdgfrb.S pgm1.L pgm1.S pgm3.L
pik3ca.L pik3ca.S pitx2.L pitx2.S ppargc1a.L ppargc1a.S rac1.L sall4.L sall4.S serpinf1.L smad2.L smad2.S smarcb1.L smarcb1.S ss18.L ss18.S stat3.L taf15.L taf15.S tert.L tes.L tes.S timp3.L timp3.S tnfrsf1a.L
tnfrsf1a.S tymp.L vegfa.L vegfa.S wnt2b.L xrn2.L xrn2.S

Disease: sarcoma
A cell type cancer that has material basis in abnormally proliferating cells derives from embryonic mesoderm.
Identifier: DOID:1115
Synonyms: connective and soft tissue neoplasm; sarcomas; tumor of soft tissue and skeleton
Parent terms: is a cell type cancer; is a Connective and Soft Tissue Neoplasms
Child terms with annotated genes: angiosarcoma (11); bone sarcoma (38); malignant fibrous histiocytoma (4); leiomyosarcoma (10); breast sarcoma (6); germ cell and embryonal cancer (42); fibrosarcoma (12); Ewing sarcoma (4); liposarcoma (4); muscle cancer (19); carcinosarcoma (2); alveolar soft part sarcoma (1); uterine corpus sarcoma (2); endometrial stromal tumor (2); synovial sarcoma (4); epithelioid sarcoma (2); Kaposi's sarcoma (9); myeloid sarcoma (6); undifferentiated sarcoma (4)
